Noonan syndrome 13
Drosophila melanogaster, Alliance of Genome Resources disease annotations

A Noonan syndrome characterized by developmental delay, variably impaired intellectual development, reduced postnatal growth, and craniofacial anomalies that has material basis in heterozygous mutation in the MAPK1 gene on chromosome 22q11.22, where the mutation enhances phosphorylation of the kinase.

Identifier: DOID:0112161
Synonyms: MAPK1-RELATED CONDITION; NS13
Parent terms: is a autosomal dominant disease; is a Noonan syndrome
Evidence codes: IEA electronic annotation

Associated genes (1):
- rl (rolled): implicated via orthology, IEA based on MAPK1 (Hsa)
